# PMC2872883__F3

Organism: Homo sapiens
Source: Harmonizome dataset PFOCR Pathway Figure Associations 2023
Set type: pathway

Small cell lung cancer (Pathway Figure Optical Character Recognition, )

Genes (24):
AKT1, AKT2, AKT3, BCL2L1, BIRC2, BIRC3, CCND1, IKBKB, NFKB1, NFKBIA, NOS3, PIK3CA, PIK3CD, PIK3CG, PIK3R1, PIK3R2, PIK3R3, PTGS2, PTK2, RELA, TRA, TRAF1, TRAF3, TRAF6

Study: PMC2872883
Link: https://pfocr.wikipathways.org/figures/PMC2872883__F3.html
